Relations of Homo sapiens KHNYN in curated interaction databases, through Pathway Commons

KHNYN interacts with BAP1 (BioGRID) [PMID 35446349]; CTLA4 (BioGRID) [PMID 33961781]; CUL1 (IntAct/BioGRID) [PMID 30659753]; CUL2 (IntAct/BioGRID) [PMID 30659753]; DCAF4 (BioGRID) [PMID 37689310]; ENTREP1 (IntAct) [PMID 34927784]; NEDD8 (IntAct/BioGRID) [PMID 30659753, 30857167]; OPTN (BioGRID) [PMID 31723608]; PLOD3 (IntAct/BioGRID) [PMID 32296183]; RBCK1 (IntAct/BioGRID) [PMID 30561431]; RNF11 (BIND) [PMID 15231748]; RNF216 (IntAct) [PMID 32296183]; RNF43 (BioGRID) [PMID 34702444]; TEPSIN (IntAct/BioGRID) [PMID 32296183]; TKT (IntAct/BioGRID) [PMID 28514442, 33961781]; TNFRSF1A (IntAct/BioGRID) [PMID 28514442, 33961781]; TOP3B (BioGRID) [PMID 35748872]; TRIM56 (BioGRID) [PMID 29395067]; UBC (IntAct/BioGRID) [PMID 30659753, 30857167]; UBQLN2 (BioGRID) [PMID 33277362]; XPO1 (BioGRID) [PMID 26673895]; ZC3HAV1 (IntAct/BioGRID) [PMID 24981860, 28514442, 29395067, 33961781, 34695163, 36633408].